# chemical compound accumulation: decreased (calcium dichloride)

Organism: Saccharomyces cerevisiae S288C
Source: Saccharomyces Genome Database phenotype annotations

Genes whose perturbation gives this phenotype (1):
- YCX1 (Ycx1p): null, classical genetics, Cytosolic calcium levels lower in null mutant PMID:36965615

Parent terms: is a chemical compound accumulation: decreased
